Gene list: Adenylate Cyclase-Modulating G Protein-Coupled Receptor Signaling Pathway (GO:0007188)
Species: Homo sapiens
Database: Enrichr library GO Biological Process 2026
Set type: genes annotated to a Gene Ontology biological process
Resource: http://www.geneontology.org/

Genes (238):
HRH3, ADGRG4, ADCY1, GPR26, MRGPRX2, ADCYAP1R1, RIMS2, HTR1E, PTGER4, PRKAR2B, MC3R, ADGRG3, HTR6, PTH, TACR3, GIP, ADRA1D, ADORA2B, DRD1, GPR146, PDE2A, HCAR1, PRKACB, CASR, MC1R,
LPAR3, S1PR3, NMUR1, PTGER3, TBXA2R, MC5R, GPR35, HTR1D, GPR176, CCR3, GNA13, ADGRG6, GPR12, ADGRF5, CRHR2, CNR2, ADISSP, CRHR1, ADCY5, MC2R, AKAP5, GPHA2, MARCO, AKAP6, ADRB2,
LHCGR, TRH, GNAS, GPR171, GNAT3, PRKAR1B, PRKX, CXCL9, HRH2, PALM, TAC1, ADCY2, HCAR3, ADRA2A, ADCY3, CALCRL, PTGER1, PSAP, OPN1MW3, OR5AN1, OXER1, POMC, SMO, ADCY7, GPHB5,
GLP2R, GPR78, FBN1, GABBR1, SCTR, ADM, VIP, DGKQ, GNAI3, GNAT2, S1PR2, OPRK1, LPAR1, ADCY6, GNA11, FPR2, HTR4, RXFP2, GABBR2, RAMP1, ADCY9, RAMP3, ADRB1, DRD4, PTHLH,
GCG, GNA12, APP, OPN1MW, ADCY8, OPN5, CALCB, CXCL10, PTH2R, ADGRD1, GLP1R, GPR88, VIPR1, GNAQ, CXCR4, RAPGEF2, PTH1R, TACR1, S1PR4, WASF2, OPRM1, GNAL, ADRA1B, GNAZ, TACR2,
GIPR, ADGRF4, ADCY4, MRGPRX1, GPR37L1, ADRA2B, GPR119, PRKAR1A, INSL3, LPAR2, ADCY10, OPN4, ADCYAP1, GNAI1, NPY, FFAR4, UCN3, PTGIR, GNAI2, MRGPRD, RAMP2, GNAT1, PRKACA, HRH4, SCT,
S1PR1, TAAR1, GHRH, NPY2R, UCN2, ADGRF1, CHRM2, OPN1MW2, MTNR1A, CXCR3, MCHR1, P2RY12, ADM5, ADGRL3, C5AR1, CACNA1D, CORT, OPN3, GPR37, OXTR, OPN1LW, TAAR9, HTR1B, PSAPL1, ADGRG5,
GRK5, TSHR, ABCA1, TAC3, GPR6, PF4, C3AR1, TAAR5, MC4R, CALCR, ADORA3, AKAP12, APLNR, ADORA2A, OPN1SW, GPR4, ADGRG2, GPR161, FSHR, GHRHR, P2RY1, RGS1, GRM8, TCP11, FPR1,
GPR68, PRKAR2A, ADGRF3, HTR1F, FFAR3, CALCA, CXCL11, RXFP1, GPR3, MAPK7, ADM2, NMUR2, AVPR2, ADRB3, GNA14, OR1G1, GNAO1, GAL, PTGFR, DRD5, GRM7, TAAR6, PTGER2, NPY1R, GPR157,
OR51E2, CNR1, VIPR2, OPRL1, GPER1, MRGPRE, GCGR, GPR65, IAPP, GALR2, RAPGEF3, PRKACG, S1PR5
